Organism: Homo sapiens
Source: ChEA3 tissue library, osteoblast
Content: genes co-expressed with the factor in samples of this tissue

Co-expressed genes (300):
EFHD2 MT2A HMGA1 DRAP1 RELT PAK4 STARD8 TOMM34 PKMYT1 CDCA4 ACD CD83 TELO2 RECQL4 TRAF2 RRP1 TBC1D10B PPIF CLN6 RANGAP1 FANCA HAUS5 PRPF31 SACK1G POLD1
PFN1 NSFL1C PPAN LPXN PDAP1 MEPCE THOP1 SART1 TMEM222 E2F1 RIN1 DCAF15 SF3B2 EIF5A PSMD2 CDC45 TCF19 SIPA1L3 KIFC1 VPS37B CDC25A RANBP3 RAD54L CDK2 LIG1
TPM3 MCM4 ADRM1 RAB1B H2AX CDCA5 CENPO ADPRS ALYREF NOC2L DPF1 PES1 AAMP AC004381.6 DHX16 ALDOA SRSF2 CCDC137 EME1 STIP1 SZRD1 TOE1 RNPS1 TMEM39B MCM7
CABLES2 TMEM158 POLA2 CCDC86 USP10 APOBEC3B KIF22 SLC43A3 PA2G4 HDHD5 SF3B4 TUBG1 RNF126 DHX38 KHSRP MAP3K11 RAD23A NAGS TOMM40 FXYD5 RRM2 PCBP1 NELFB GINS1 ZWINT
RAB35 RMI2 TUBB4B SUV39H1 WDR76 ORC1 HAUS8 PPP5C HNRNPL TRIP13 XRCC1 FKBP1A MTFR2 SGTA MMP3 CDK16 GRPEL1 CSK PGAM1 TACC3 CHAF1B RP11-16E18.1 NIBAN2 TFDP1 RRM1
NOC4L VDAC1 DDX39A CHTF18 SPINDOC GPRIN1 MCM5 BUD13 NRGN U2AF2 INCENP GALE PGAM5 PDXP HASPIN SFN CHMP1A PSRC1 HJURP PAK1 PTMA IFRD2 GINS4 SNRPA LMNB2
HGS EIF3B CTB-50L17.10 RAP1GAP2 FANCD2 TRIM28 PLEK2 TREX1 NCAPH RBM14 DTL ALAS1 BCKDK CLDN4 DDX23 SPDL1 DNMT1 SLBP EPN1 MCM3 PSD4 CLUH HNRNPAB ASF1B CMPK2
EIF4A3 SSRP1 NUP62 SHCBP1 PPM1F BAG6 EXO1 VGF CSRNP1 MELK KIF24 FARSA POLR2E PRXL2B CMTM7 C1orf159 PLAUR CANT1 RAD51 TRIM14 CLIC1 UBE2M GSK3A PSMB2 TIMELESS
S100A6 LRRC45 RAB5C ZMYND19 PMPCA TGFA STIL NCAPD3 MT1E SRSF9 TMEM201 WDR62 KIF18B DEDD2 FOXM1 MYO19 ACOT7 PUF60 CCNF PPP1R14B SLC19A1 PANK4 ATAD2 ERCC6L NCAPH2
MRTO4 MYBL2 LRWD1 BUD23 PTBP1 PPP6R1 MAMSTR TYMS RP6-159A1.2 ARHGDIA TCOF1 ENO1 DNAAF5 SPHK1 ARSI FZR1 RPUSD1 TDP1 HMGA2 TEDC2 TAFA3 AURKB GEMIN4 MT1X FBXO5
SAP30BP VPS33B NRM PROB1 RPS6KA4 TPI1 IRAK2 GRWD1 FAM110A XKR5 ABCF1 RFWD3 RABL6 NUBP1 MYD88 GRB7 GPR3 MYDGF GLOD4 ABT1 HDGF MT1G CKAP2L NAP1L4 CSTF2
NOB1 NRIP3 FN3KRP NUDC ESPL1 MRPS2 DHX30 RBM42 TONSL MCM10 THAP4 UHRF1 FANCG MASTL FANCI PAICS GPKOW KCTD17 KIF4A KIF2C KATNB1 PRR11 POLR2D YWHAE NUP85

Transcription factor: FOSL1 (FOS like 1, AP-1 transcription factor subunit)
